Organism: Caenorhabditis elegans
Source: WormEnrichr library GO Biological Process AutoRIF
Set type: genes linked to the term through PubMed papers that mention both

Genes (92):
madd-4, unc-108, lov-1, vps-33.1, rab-6.2, unc-68, lin-12, dma-1, sand-1, lin-18, sel-2, ykt-6, vps-24, rabx-5, hgrs-1, vab-1, lin-3, sli-1, madd-3, unc-40, glo-3, rab-6.1, cup-5, vps-25, mvb-12,
tbc-8, eva-1, lin-5, mrp-4, dab-1, arf-6, tmd-2, vps-28, F46C5.9, lgg-1, glr-1, gpr-1, catp-6, mtm-9, eat-17, tat-5, fat-3, alx-1, vps-33.2, ric-19, exc-9, let-23, gpb-1, rab-11.1, vps-36,
glo-1, snb-1, rab-10, rme-1, vps-32.2, snx-1, rme-2, vps-37, atg-7, sid-3, sdpn-1, tsg-101, exoc-8, ehbp-1, mtm-6, bro-1, snx-3, rab-7, vps-20, usp-50, lmp-1, maa-1, dyn-1, lig-4, vps-35,
sec-8, rab-5, ran-1, tbc-2, unc-16, lgg-2, sid-2, ego-2, daf-4, mig-14, did-2, rme-8, sid-5, rab-8, sid-1, hpo-30, unc-11

Set: endosomal transport (GO:0016197)
